# cyclin D1-CDK4 complex

Organism: Bos taurus
Source: Gene Ontology annotations
Aspect: cellular component
Evidence codes: IBA biological aspect of ancestor

A protein complex consisting of cyclin D1 and cyclin-dependent kinase 4 (CDK4). Cyclins are characterized by periodicity in protein abundance throughout the cell cycle. Cyclin-dependent kinases represent a family of serine/threonine protein kinases that become active upon binding to a cyclin regulatory partner.

Genes annotated directly (2):
- G3MX00: part of, IBA
- CDK4 (cyclin dependent kinase 4): part of, IBA

Identifier: GO:0097128
Parent terms: is a cyclin-dependent protein kinase holoenzyme complex
